# purine ribonucleoside triphosphate binding

Organism: Homo sapiens
Source: Harmonizome dataset GO Molecular Function Annotations 2015
Set type: molecular function

Interacting selectively and non-covalently with a purine ribonucleoside triphosphate, a compound consisting of a purine base linked to a ribose sugar esterified with triphosphate on the sugar. (Gene Ontology, GO_0035639)

Genes (1742):
AACS, AAK1, AARS1, AARS2, AASDH, ABCA1, ABCA10, ABCA12, ABCA13, ABCA2, ABCA3, ABCA4, ABCA5, ABCA6, ABCA7, ABCA8, ABCA9, ABCB1, ABCB10, ABCB11, ABCB4, ABCB5, ABCB6, ABCB7, ABCB8,
ABCB9, ABCC1, ABCC10, ABCC11, ABCC12, ABCC2, ABCC3, ABCC4, ABCC5, ABCC6, ABCC8, ABCC9, ABCD1, ABCD2, ABCD3, ABCD4, ABCE1, ABCF1, ABCF2, ABCF3, ABCG1, ABCG2, ABCG4, ABCG5, ABCG8,
ABL1, ABL2, ACACA, ACACB, ACLY, ACOT12, ACSBG1, ACSBG2, ACSF2, ACSF3, ACSL1, ACSL3, ACSL4, ACSL5, ACSL6, ACSM1, ACSM2A, ACSM2B, ACSM3, ACSM4, ACSM5, ACSM6, ACSS1, ACSS2, ACSS3,
ACTA1, ACTA2, ACTB, ACTBL2, ACTC1, ACTG1, ACTG2, ACTR1A, ACTR1B, ACTR2, ACTR3, ACTR3B, ACTR3C, ACTR8, ACVR1, ACVR1B, ACVR1C, ACVR2A, ACVR2B, ACVRL1, ADCK1, ADCK2, ADCY1, ADCY10, ADCY2,
ADCY3, ADCY4, ADCY5, ADCY6, ADCY7, ADCY8, ADCY9, ADK, ADSS1, ADSS2, AFG1L, AFG2A, AFG2B, AFG3L2, AGAP1, AGAP2, AGAP3, AGK, AK1, AK2, AK3, AK5, AK6, AK7, AK8,
AK9, AKT1, AKT2, AKT3, ALDH18A1, ALK, ALPK1, ALPK2, ALPK3, AMHR2, ANKK1, ANXA6, APAF1, ARAF, ARF1, ARF3, ARF4, ARF5, ARF6, ARFIP2, ARFRP1, ARHGAP35, ARHGAP5, ARHGEF5, ARL1,
ARL10, ARL11, ARL13A, ARL13B, ARL14, ARL15, ARL16, ARL2, ARL3, ARL4A, ARL4C, ARL4D, ARL5A, ARL5B, ARL5C, ARL6, ARL8A, ARL8B, ARL9, ASCC3, ASNS, ASS1, ATAD1, ATAD2, ATAD2B,
ATAD3A, ATAD3B, ATAD3C, ATAD5, ATL1, ATL2, ATL3, ATM, ATP10A, ATP10B, ATP10D, ATP11A, ATP11B, ATP11C, ATP12A, ATP13A1, ATP13A2, ATP13A3, ATP13A4, ATP13A5, ATP1A1, ATP1A2, ATP1A3, ATP1A4, ATP2A1,
ATP2A2, ATP2A3, ATP2B1, ATP2B2, ATP2B3, ATP2B4, ATP2C1, ATP2C2, ATP4A, ATP5F1A, ATP5F1B, ATP5F1D, ATP6AP1, ATP6V1A, ATP6V1B1, ATP6V1B2, ATP7A, ATP7B, ATP8A1, ATP8A2, ATP8B1, ATP8B2, ATP8B3, ATP8B4, ATP9A,
ATP9B, ATR, ATRX, AURKA, AURKB, AURKC, AXL, BAZ1B, BBS10, BBS12, BCKDK, BCR, BCS1L, BLK, BLM, BMP2K, BMPR1A, BMPR1B, BMPR2, BMS1, BMX, BRAF, BRIP1, BRSK1, BRSK2,
BTAF1, BTK, BUB1, BUB1B, CACNA1B, CAD, CAMK1, CAMK1D, CAMK1G, CAMK2A, CAMK2B, CAMK2D, CAMK2G, CAMK4, CAMKK1, CAMKK2, CAMKV, CARNS1, CARS1, CARS2, CASK, CCT2, CCT3, CCT4, CCT5,
CCT6A, CCT6B, CCT7, CCT8, CCT8L2, CDC34, CDC42, CDC42BPA, CDC42BPB, CDC42BPG, CDC6, CDC7, CDK1, CDK10, CDK11A, CDK11B, CDK12, CDK13, CDK14, CDK15, CDK16, CDK17, CDK18, CDK19, CDK2,
CDK20, CDK3, CDK4, CDK5, CDK6, CDK7, CDK8, CDK9, CDKL1, CDKL2, CDKL3, CDKL4, CDKL5, CENPE, CERK, CFTR, CGAS, CHD1, CHD1L, CHD2, CHD3, CHD4, CHD5, CHD6, CHD7,
CHD8, CHD9, CHEK1, CHEK2, CHKA, CHKB, CHTF18, CHUK, CIITA, CILK1, CIT, CKB, CKM, CKMT2, CLCN3, CLCN4, CLCN5, CLCN6, CLCN7, CLK1, CLK2, CLK3, CLK4, CLP1, CLPB,
CLPX, CMPK1, CMPK2, COASY, COQ8A, CPLANE2, CPS1, CSF1R, CSK, CSNK1A1, CSNK1A1L, CSNK1D, CSNK1G1, CSNK1G2, CSNK1G3, CSNK2A1, CSNK2A2, CSNK2A3, CTPS1, CTPS2, CUL9, DALRD3, DAPK1, DAPK2, DAPK3,
DARS1, DARS2, DCAF1, DCAKD, DCK, DCLK1, DCLK2, DCLK3, DDR1, DDR2, DDX1, DDX10, DDX11, DDX17, DDX18, DDX19A, DDX19B, DDX20, DDX21, DDX23, DDX24, DDX25, DDX27, DDX28, DDX31,
DDX39A, DDX39B, DDX3X, DDX3Y, DDX4, DDX41, DDX42, DDX43, DDX46, DDX47, DDX49, DDX5, DDX50, DDX51, DDX52, DDX53, DDX54, DDX55, DDX56, DDX59, DDX6, DDX60, DDX60L, DGKA, DGKB,
DGKD, DGKE, DGKG, DGKH, DGKI, DGKK, DGKQ, DGKZ, DGUOK, DHX15, DHX16, DHX29, DHX30, DHX32, DHX33, DHX34, DHX35, DHX36, DHX37, DHX38, DHX40, DHX57, DHX58, DHX8, DHX9,
DICER1, DIRAS1, DIRAS2, DIRAS3, DMC1, DMPK, DNA2, DNAH1, DNAH10, DNAH11, DNAH12, DNAH14, DNAH2, DNAH3, DNAH5, DNAH6, DNAH7, DNAH8, DNAH9, DNAJA1, DNAJA2, DNAJA3, DNAJA4, DNAJC27, DNM1,
DNM1L, DNM2, DNM3, DPH6, DQX1, DRC11, DRG1, DRG2, DSTYK, DTYMK, DYNC1H1, DYNC1LI1, DYNC1LI2, DYNC2H1, DYRK1A, DYRK1B, DYRK2, DYRK3, DYRK4, EARS2, EEF1A1, EEF1A2, EEF2, EEFSEC, EFL1,
EFTUD2, EGFR, EHD1, EHD2, EHD3, EHD4, EIF2AK1, EIF2AK2, EIF2AK3, EIF2AK4, EIF2B1, EIF2B2, EIF2S3, EIF4A1, EIF4A2, EIF4A3, EIF5, EIF5B, ENPP1, ENTPD1, ENTPD2, ENTPD3, ENTPD8, EP400, EPB42,
EPHA1, EPHA10, EPHA2, EPHA3, EPHA4, EPHA5, EPHA6, EPHA7, EPHA8, EPHB1, EPHB2, EPHB3, EPHB4, EPHB6, EPRS1, ERAL1, ERAS, ERBB2, ERBB3, ERBB4, ERCC2, ERCC3, ERCC6, ERCC6L, ERCC6L2,
ERN1, ERN2, ETNK1, ETNK2, FAM20B, FANCM, FARS2, FARSA, FARSB, FASTK, FBH1, FCSK, FDXACB1, FER, FES, FGFR1, FGFR2, FGFR3, FGFR4, FGR, FICD, FIGN, FIGNL1, FIGNL2, FKBP4,
FLAD1, FLT1, FLT3, FLT4, FPGS, FPGT, FRK, FYN, G3BP1, GAK, GALK1, GALK2, GARS1, GART, GATB, GATC, GBP1, GBP2, GBP3, GBP4, GBP5, GBP6, GBP7, GCH1, GCK,
GCLC, GEM, GET3, GFM1, GFM2, GIMAP1, GIMAP2, GIMAP4, GIMAP5, GIMAP6, GIMAP7, GIMAP8, GIMD1, GK, GK2, GK5, GLUD1, GLUD2, GLUL, GLYCTK, GMPPB, GMPS, GNA11, GNA12, GNA13,
GNA14, GNA15, GNAI1, GNAI2, GNAI3, GNAL, GNAO1, GNAQ, GNAS, GNAT1, GNAT2, GNAT3, GNAZ, GNE, GNL1, GNL2, GNL3, GNL3L, GPHN, GPN1, GPN2, GPN3, GRK1, GRK2, GRK3,
GRK4, GRK5, GRK6, GRK7, GSK3A, GSK3B, GSPT1, GSPT2, GSS, GTF2F2, GTPBP1, GTPBP10, GTPBP2, GTPBP3, GTPBP4, GTPBP6, GTPBP8, GUCY1A1, GUCY1A2, GUCY1B1, GUCY2C, GUCY2D, GUCY2F, GUF1, GUK1,
H1-7, HARS1, HARS2, HASPIN, HBS1L, HCK, HELB, HELLS, HELQ, HELZ2, HFM1, HHAT, HIPK1, HIPK2, HIPK3, HIPK4, HK1, HK2, HK3, HKDC1, HLCS, HLTF, HNRNPU, HRAS, HSP90AA1,
HSP90AB1, HSP90B1, HSPA12A, HSPA12B, HSPA13, HSPA14, HSPA1L, HSPA2, HSPA4, HSPA4L, HSPA5, HSPA6, HSPA8, HSPA9, HSPD1, HSPE1, HSPE1-MOB4, HSPH1, HUNK, HYOU1, IARS1, IARS2, IDE, IDH3G, IDNK,
IFIH1, IFT22, IFT27, IGF1R, IGHMBP2, IKBKB, IKBKE, ILF2, ILK, INO80, INSR, INSRR, IP6K1, IP6K2, IP6K3, IPMK, IPPK, IRAK1, IRAK2, IRAK3, IRAK4, IRGC, IRGM, IRGQ, ITK,
ITM2B, ITM2C, ITPK1, ITPKA, ITPKB, ITPKC, JAK1, JAK2, JAK3, KALRN, KARS1, KATNA1, KATNAL1, KATNAL2, KCNJ1, KCNJ10, KCNJ11, KCNJ8, KCNT2, KDR, KHK, KIAA0232, KIF11, KIF12, KIF13A,
KIF13B, KIF14, KIF15, KIF16B, KIF17, KIF18A, KIF18B, KIF19, KIF1A, KIF1B, KIF1C, KIF20A, KIF20B, KIF21A, KIF21B, KIF22, KIF23, KIF24, KIF25, KIF26A, KIF26B, KIF27, KIF2A, KIF2B, KIF2C,
KIF3A, KIF3B, KIF3C, KIF4A, KIF4B, KIF5A, KIF5B, KIF5C, KIF6, KIF7, KIF9, KIFC1, KIFC2, KIFC3, KIT, KRAS, KSR1, KSR2, KTI12, LANCL2, LARS1, LARS2, LATS1, LATS2, LCK,
LIG1, LIG3, LIG4, LIMK1, LIMK2, LMTK1, LMTK2, LMTK3, LONP1, LONP2, LRGUK, LRRK1, LRRK2, LSG1, LTK, LYN, MAGI1, MAGI3, MAK, MAP2K1, MAP2K2, MAP2K3, MAP2K4, MAP2K5, MAP2K6,
MAP2K7, MAP3K1, MAP3K10, MAP3K11, MAP3K12, MAP3K13, MAP3K14, MAP3K15, MAP3K19, MAP3K2, MAP3K20, MAP3K21, MAP3K3, MAP3K4, MAP3K5, MAP3K6, MAP3K7, MAP3K8, MAP3K9, MAP4K1, MAP4K2, MAP4K3, MAP4K4, MAP4K5, MAPK1,
MAPK10, MAPK11, MAPK12, MAPK13, MAPK14, MAPK15, MAPK3, MAPK4, MAPK6, MAPK7, MAPK8, MAPK9, MAPKAPK2, MAPKAPK3, MAPKAPK5, MARK1, MARK2, MARK3, MARK4, MARS1, MARS2, MAST1, MAST2, MAST3, MAST4,
MASTL, MAT1A, MAT2A, MATK, MCCC1, MCCC2, MCM2, MCM3, MCM4, MCM5, MCM6, MCM7, MCM8, MCM9, MCMDC2, MDN1, MELK, MERTK, MET, MFN1, MFN2, MINK1, MKI67, MKKS, MKNK1,
MKNK2, MLH1, MLH3, MLKL, MMAA, MMAB, MOCS1, MOCS3, MOK, MOS, MOV10, MOV10L1, MRAS, MSH2, MSH3, MSH4, MSH5, MSH6, MST1R, MTG1, MTG2, MTHFD1, MTHFD1L, MTIF2, MTOR,
MTPAP, MTREX, MUSK, MVD, MVK, MX1, MX2, MYH1, MYH10, MYH11, MYH13, MYH14, MYH15, MYH2, MYH3, MYH4, MYH6, MYH7, MYH7B, MYH8, MYH9, MYLK, MYLK2, MYLK3, MYLK4,
MYO10, MYO15A, MYO16, MYO18A, MYO18B, MYO19, MYO1A, MYO1B, MYO1C, MYO1D, MYO1E, MYO1F, MYO1G, MYO3A, MYO3B, MYO5A, MYO5B, MYO5C, MYO6, MYO7A, MYO7B, MYO9A, MYO9B, N4BP2, NADK,
NADK2, NADSYN1, NAGK, NAIP, NARS1, NARS2, NAT10, NAV2, NAXD, NDUFA10, NDUFA13, NEK1, NEK10, NEK11, NEK2, NEK3, NEK4, NEK5, NEK6, NEK7, NEK8, NEK9, NIF3L1, NIM1K, NIN,
NKIRAS1, NKIRAS2, NLK, NLRC3, NLRC4, NLRC5, NLRP1, NLRP10, NLRP11, NLRP12, NLRP13, NLRP14, NLRP2, NLRP3, NLRP4, NLRP5, NLRP6, NLRP7, NLRP8, NLRP9, NLRX1, NME1, NME3, NME4, NME5,
NME6, NME7, NME8, NME9, NMNAT1, NMNAT2, NMNAT3, NMRK1, NMRK2, NMUR2, NOA1, NOD1, NOD2, NOL9, NOLC1, NPR1, NPR2, NPTN, NRAS, NRBP1, NRBP2, NRK, NSF, NTPCR, NTRK1,
NTRK2, NTRK3, NUAK1, NUAK2, NUBP1, NUBP2, NUBPL, NUDT16, NUDT2, NUGGC, NVL, NWD1, OAS1, OAS2, OAS3, OASL, OBSCN, OLA1, OPA1, OPLAH, ORC1, ORC4, ORC5, OXSR1, P2RX1,
P2RX2, P2RX3, P2RX4, P2RX5, P2RX6, P2RX7, P2RY1, P2RY4, PAICS, PAK1, PAK2, PAK3, PAK4, PAK5, PAK6, PALM3, PAN3, PANK1, PANK2, PANK3, PANK4, PAPOLA, PAPOLB, PAPOLG, PAPSS1,
PAPSS2, PARS2, PASK, PBK, PC, PCCA, PCCB, PCK1, PCK2, PDGFRA, PDGFRB, PDIK1L, PDK1, PDK2, PDK3, PDK4, PDPK1, PDS5B, PDXK, PEAK1, PEBP1, PEX1, PEX6, PFAS, PFKFB1,
PFKFB2, PFKFB3, PFKFB4, PFKL, PFKM, PFKP, PGK1, PGK2, PGS1, PHKG1, PHKG2, PI4K2A, PI4K2B, PI4KA, PI4KB, PIF1, PIK3C2A, PIK3C2B, PIK3C2G, PIK3C3, PIK3CA, PIK3CB, PIK3CD, PIK3CG, PIK3R4,
PIKFYVE, PIM1, PIM2, PIM3, PINK1, PIP4K2A, PIP4K2B, PIP4K2C, PIP5K1A, PIP5K1B, PIP5K1C, PIP5KL1, PKDCC, PKLR, PKM, PKMYT1, PKN1, PKN2, PKN3, PLK1, PLK2, PLK3, PLK4, PLK5, PMS1,
PMS2, PMVK, PNCK, PNKP, PNPLA8, POLQ, POMK, PPIP5K1, PPIP5K2, PRAG1, PRKAA1, PRKAA2, PRKACA, PRKACB, PRKACG, PRKAG1, PRKAG2, PRKAG3, PRKCA, PRKCB, PRKCD, PRKCE, PRKCG, PRKCH, PRKCI,
PRKCQ, PRKCZ, PRKD1, PRKD2, PRKD3, PRKDC, PRKG1, PRKG2, PRKX, PRP4K, PRPS1, PRPS1L1, PRPS2, PSKH1, PSKH2, PSMA6, PSMC1, PSMC2, PSMC3, PSMC4, PSMC5, PSMC6, PSTK, PTK2, PTK2B,
PTK6, PTK7, PTPA, PXK, PYGL, QARS, QRSL1, RAB10, RAB11A, RAB11B, RAB12, RAB13, RAB14, RAB15, RAB17, RAB18, RAB19, RAB1A, RAB1B, RAB20, RAB21, RAB22A, RAB23, RAB24, RAB25,
RAB26, RAB27A, RAB27B, RAB28, RAB29, RAB2A, RAB2B, RAB30, RAB31, RAB32, RAB33A, RAB33B, RAB34, RAB35, RAB36, RAB37, RAB38, RAB39A, RAB39B, RAB3A, RAB3B, RAB3C, RAB3D, RAB40A, RAB40AL,
RAB40B, RAB40C, RAB41, RAB42, RAB43, RAB4A, RAB4B, RAB5A, RAB5B, RAB5C, RAB6A, RAB6B, RAB6C, RAB7A, RAB7B, RAB8A, RAB8B, RAB9A, RAB9B, RABL2A, RABL2B, RABL3, RABL6, RAC1, RAC2,
RAC3, RAD17, RAD50, RAD51, RAD51B, RAD51C, RAD51D, RAD54B, RAD54L, RAD54L2, RAF1, RALA, RALB, RAN, RANBP17, RAP1A, RAP1B, RAP2A, RAP2B, RAP2C, RARS1, RARS2, RASD1, RASD2, RASEF,
RASL10A, RASL10B, RASL11A, RASL11B, RASL12, RBKS, RECQL, RECQL4, RECQL5, REM1, REM2, RENBP, RERG, RERGL, RET, RFC1, RFC2, RFC4, RFC5, RFK, RHEB, RHEBL1, RHOA, RHOB, RHOBTB1,
RHOBTB2, RHOBTB3, RHOC, RHOD, RHOF, RHOG, RHOH, RHOJ, RHOQ, RHOT1, RHOT2, RHOU, RHOV, RIGI, RIMKLA, RIMKLB, RIOK1, RIOK2, RIOK3, RIPK1, RIPK2, RIPK3, RIT1, RIT2, RNASEL,
RND1, RND2, RND3, RNF112, RNGTT, ROCK1, ROCK2, ROR1, ROR2, ROS1, RP2, RPS6KA1, RPS6KA2, RPS6KA3, RPS6KA4, RPS6KA5, RPS6KA6, RPS6KB1, RPS6KB2, RPS6KC1, RPS6KL1, RRAD, RRAGA, RRAGB, RRAGC,
RRAGD, RRAS, RRAS2, RRM1, RTCA, RTCB, RTEL1, RTKN, RUNX1, RUNX2, RUNX3, RUVBL1, RUVBL2, RYK, SAR1A, SAR1B, SARS1, SARS2, SBK1, SBK2, SBK3, SCG5, SCN8A, SCYL1, SCYL2,
SCYL3, SEPHS1, SEPHS2, SEPTIN1, SEPTIN10, SEPTIN11, SEPTIN12, SEPTIN14, SEPTIN2, SEPTIN3, SEPTIN4, SEPTIN5, SEPTIN6, SEPTIN7, SEPTIN8, SEPTIN9, SETX, SGK1, SGK2, SHPK, SHPRH, SIK2, SIK3, SKIC2, SLC22A4,
SLC22A5, SLC27A2, SLC27A5, SLFN11, SLFN12, SLFN12L, SLFN13, SLFN14, SLFN5, SLFNL1, SLK, SMARCA1, SMARCA2, SMARCA4, SMARCA5, SMARCAD1, SMARCAL1, SMC1A, SMC1B, SMC2, SMC3, SMC4, SMC5, SMC6, SMCHD1,
SMG1, SNRK, SNRNP200, SPAG1, SPAST, SPEG, SPG7, SPHK1, SPHK2, SPO11, SRC, SRCAP, SRL, SRMS, SRP54, SRPK1, SRPK2, SRPK3, SRPRA, SRPRB, SRR, SRXN1, STARD9, STK10, STK11,
STK16, STK17A, STK17B, STK24, STK25, STK26, STK3, STK31, STK32A, STK32B, STK32C, STK33, STK35, STK36, STK38, STK38L, STK39, STK4, STK40, STKLD1, STRADA, STRADB, STYK1, SUCLA2, SUCLG1,
SUCLG2, SUPV3L1, SWAP70, SYK, SYN1, SYN2, SYN3, TAF1, TAOK1, TAOK2, TAOK3, TAP1, TAP2, TARS1, TARS2, TARS3, TBCK, TBK1, TCP1, TDRD12, TDRD9, TEC, TEK, TENT2, TEP1,
TESK1, TESK2, TEX14, TGFBR1, TGFBR2, TGM2, THG1L, THRAP3, TIE1, TIMM44, TK1, TK2, TKFC, TLK1, TLK2, TMEM250, TNIK, TNK1, TNK2, TOP2A, TOP2B, TOR1A, TOR1B, TOR2A, TOR3A,
TOR4A, TP53, TP53RK, TPK1, TPX2, TRANK1, TRAP1, TRIB1, TRIB3, TRIM23, TRIO, TRIP13, TRIT1, TRMU, TRNT1, TRPM4, TRPM6, TRPM7, TRPV1, TRPV4, TSSK1B, TSSK2, TSSK3, TSSK4, TSSK6,
TTBK1, TTBK2, TTF2, TTK, TTL, TTN, TUBA1A, TUBA1B, TUBA1C, TUBA3E, TUBA4A, TUBAL3, TUBB, TUBB1, TUBB2A, TUBB2B, TUBB3, TUBB4A, TUBB4B, TUBB6, TUBB8, TUBD1, TUBE1, TUBG1, TUBG2,
TUFM, TUT1, TWF1, TWF2, TWNK, TXK, TYK2, TYRO3, UBA1, UBA2, UBA3, UBA5, UBA6, UBA7, UBE2A, UBE2B, UBE2C, UBE2D1, UBE2D2, UBE2D3, UBE2D4, UBE2E1, UBE2E2, UBE2E3, UBE2F,
UBE2G1, UBE2G2, UBE2H, UBE2I, UBE2J1, UBE2J2, UBE2K, UBE2L3, UBE2M, UBE2N, UBE2O, UBE2Q1, UBE2Q2, UBE2QL1, UBE2R2, UBE2S, UBE2T, UBE2U, UBE2W, UBE2Z, UCK1, UCK2, UCKL1, UHMK1, ULK1,
ULK2, ULK3, ULK4, UPF1, URGCP, VARS1, VARS2, VCP, VPS4A, VPS4B, VRK1, VRK2, VRK3, VWA8, WARS1, WARS2, WEE1, WEE2, WHR1, WNK1, WNK2, WNK3, WNK4, WRN, WRNIP1,
XRCC2, XRCC3, XRCC5, XRCC6, XYLB, YARS1, YARS2, YES1, YME1L1, YTHDC2, ZAP70, ZNG1A, ZNG1B, ZNG1C, ZNG1E, ZNG1F, ZRANB3

Link: http://amigo.geneontology.org/amigo/term/GO:0035639
